# transport across blood-brain barrier

Organism: Homo sapiens
Source: Harmonizome dataset GO Biological Process Annotations 2025
Set type: biological process
Association: gene-biological process associations from curated gene annotations
Measurement: association by literature curation

Genes (87):
SLC6A9, FABP5, FLVCR2, SLC29A2, SLC16A2, SLC7A3, ABCC4, SLC16A1, KCNJ8, SLC6A13, SLC22A2, AVPR1A, ATP1B2, SLC6A17, AGER, SLC5A5, SLC38A1, ABCC5, SLC22A1, SLC13A3, SLC6A20, SLC4A3, SLC6A1, SLC22A8, TFRC,
SLCO3A1, ATP2B4, ABCB1, SLC15A2, SLC1A3, SLC6A6, ATP8A1, SLC7A8, SLC2A13, ABCC9, SLC27A1, ATP1A4, SLC44A1, ATP1A2, SLC29A4, SLC38A5, SLC22A3, CD36, SLC29A1, SLC4A4, SLC5A1, LRP3, SLC12A2, NHERF1, SLC28A2,
SLC5A3, SLC19A1, SLC8A2, MFSD2A, SLC2A4, ATP2A3, C1D, ABCA2, SLC4A8, SLC7A2, SLC22A5, SLC38A3, AVPR1B, LEPROT, SLC2A3, SLC2A1, SLCO1C1, LRP2, ABCC1, SLC7A1, ABCC2, INSR, SLC7A5, SLC1A2, SLC24A3,
SLC5A6, SLC1A1, ABCG2, SLCO2B1, SLC16A7, SLC2A10, SLC27A4, SLC16A12, SLC38A2, SLC1A5, ABCC3, SLC1A4

Link: http://amigo.geneontology.org/amigo/term/GO:0150104
